Organism: Rattus norvegicus
Source: Gene Ontology annotations
Aspect: biological process
Evidence codes: IBA biological aspect of ancestor; IEA electronic annotation; ISO sequence orthology; ISS sequence or structural similarity

Genes annotated directly (16):
- 4933427D14Rikl (RIKEN cDNA 4933427D14 gene like): involved in, IEA
- Poc1b (POC1 centriolar protein B): involved in, ISS; ISO
- Cep63 (centrosomal protein 63): acts upstream of or within, ISO | involved in, ISS; IBA; ISO
- Cetn4 (centrin 4): involved in, IBA
- Cep85 (centrosomal protein 85): involved in, IEA; ISO
- Plk4 (polo-like kinase 4): involved in, ISS; IEA; ISO
- Cdk2 (cyclin dependent kinase 2): involved in, ISO
- Cpap: acts upstream of or within, ISO | involved in, IEA; ISO
- Ccdc57 (coiled-coil domain containing 57): involved in, ISO
- Cep44 (centrosomal protein 44): involved in, ISS; IBA; ISO
- Cep295 (centrosomal protein 295): involved in, ISS; ISO
- Ccp110 (centriolar coiled-coil protein 110): involved in, IEA; ISO
- Cntrob: involved in, IEA; ISO
- Sass6 (SAS-6 centriolar assembly protein): involved in, ISO
- Cetn2 (centrin 2): involved in, IBA; ISO
- Deup1 (deuterosome assembly protein 1): involved in, IBA

Genes annotated directly: involved in, IBA; IEA; ISO (4):
Cep72, Wdr62, Cep135, Cdk5rap2

Shown not to apply (1):
- Ofd1: involved in, ISO

Further genes annotated to more specific terms (2):
C2cd3, Poc5

GO term: centriole replication
The cell cycle process in which a daughter centriole is formed perpendicular to an existing centriole. An immature centriole contains a ninefold radially symmetric array of single microtubules; mature centrioles consist of a radial array of nine microtubule triplets, doublets, or singlets depending upon the species and cell type. Duplicated centrioles also become the ciliary basal body in cells that form cilia during G0.
Identifier: GO:0007099
Synonyms: centriole duplication
Parent terms: is a cell cycle process; is a centriole assembly; part of centrosome duplication
Child terms with annotated genes: centriole elongation (3)
